hydrogen sulfide biosynthetic process
Arabidopsis thaliana, Gene Ontology annotations

The chemical reactions and pathways resulting in the formation of hydrogen sulfide, H2S.

Identifier: GO:0070814
Synonyms: hydrogen sulfide anabolism; hydrogen sulfide biosynthesis; hydrogen sulfide formation; hydrogen sulfide synthesis; hydrogen sulphide biosynthesis; hydrogen sulphide biosynthetic process
Parent terms: is a sulfur compound biosynthetic process; is a hydrogen sulfide metabolic process
Aspect: biological process
Evidence codes: IEA electronic annotation

Genes annotated directly: involved in, IEA (8):
APK4, APS1, APK3, APS2, APK, APS3, APS4, AKN2
